Organism: Saccharomyces cerevisiae S288C
Source: Gene Ontology annotations
Aspect: molecular function
Evidence codes: IBA biological aspect of ancestor; IMP mutant phenotype

Genes annotated directly (2):
- AQY3 (Aqy3p): enables, IMP PMID:12832087; IBA
- FPS1 (Fps1p): enables, IMP PMID:22593571; IBA

GO term: glycerol channel activity
Enables the energy-independent facilitated diffusion of glycerol through a transmembrane aqueous pore or channel.
Identifier: GO:0015254
Parent terms: is a glycerol transmembrane transporter activity; is a channel activity
